# regulation of immune complex clearance by monocytes and macrophages

Organism: Homo sapiens
Source: Gene Ontology annotations
Aspect: biological process
Evidence codes: TAS traceable author statement

Any process that modulates the rate, frequency, or extent of the process of immune complex clearance by monocytes or macrophages.

Genes annotated directly (1):
- FCGR2B (Fc gamma receptor IIb): involved in, TAS PMID:26683154

Further genes annotated to more specific terms (2):
PLA2G5, CCR2

Identifier: GO:0090264
Parent terms: is a regulation of immune effector process
Regulates: regulates immune complex clearance by monocytes and macrophages
Child terms with annotated genes: positive regulation of immune complex clearance by monocytes and macrophages (2)
